Gene set: PMC8168470-Table 5.xlsx-Casp-4 GSDMD up-GSE89225-breastC
Species: Homo sapiens
Database: Enrichr library Rummagene signatures
Study: PMC8168470, GSE89225
Set type: gene sets mined from supplementary tables of open-access papers
Resource: https://rummagene.com/

Labelled up (18):
- ADK (adenosine kinase)
- ADPRH (ADP-ribosylarginine hydrolase)
- CENPE (centromere protein E)
- CSF1 (colony stimulating factor 1)
- FEN1 (flap structure-specific endonuclease 1)
- FHL3 (four and a half LIM domains 3)
- GBP1 (guanylate binding protein 1)
- GBP2 (guanylate binding protein 2)
- GBP3 (guanylate binding protein 3)
- KNG1 (kininogen 1)
- MRC1 (mannose receptor C-type 1)
- NAMPT (nicotinamide phosphoribosyltransferase)
- NCF4 (neutrophil cytosolic factor 4)
- PARK7 (Parkinsonism associated deglycase)
- RHOC (ras homolog family member C)
- SNX3 (sorting nexin 3)
- STMN1 (stathmin 1)
- TPMT (thiopurine S-methyltransferase)
